GO term: anterograde axonal transport of mitochondrion
Species: Danio rerio
Database: Gene Ontology annotations
Description: The directed movement of mitochondria along microtubules in axons away from the cell body and towards the presynapse.
Identifier: GO:0098957
Synonyms: anterograde axon transport of mitochondria
Parent terms: is a anterograde axonal transport; is a axonal transport of mitochondrion
Aspect: biological process
Evidence codes: IBA biological aspect of ancestor

Genes annotated directly (2):
- kif5aa (kinesin family member 5A, a): involved in, IBA
- kif5c (kinesin family member 5C): involved in, IBA
